HAL
Homo sapiens, Enrichr library BioPlex 2017

Set type: proteins that physically interact with the named protein or belong to its complex
Resource: http://bioplex.hms.harvard.edu/

Genes (27):
ZSCAN20, UBAC2, ZSCAN12, SLC39A11, VEGFB, CUL1, DOCK10, SLCO6A1, DPPA4, GMCL1, ZRSR2, RAB9B, ZIC1, CFAP298, FCF1, HEXIM2, KCTD16, PLEKHA3, TBC1D22B, DDX19B, FTH1, CCDC27, PLCZ1, PI4KA, THRA,
GPR18, CDK15
